Juvenile Myoclonic Epilepsy of Janz
Homo sapiens, DisGeNET, curated associations

UMLS: C4551857
Class: Disease or Syndrome

Associated genes (4):
- CACNB4 (calcium voltage-gated channel auxiliary subunit beta 4): score 0.30; CTD; 1 papers
- GABRA1 (gamma-aminobutyric acid type A receptor subunit alpha1): score 0.30; CTD; 0 papers
- JRK (Jrk helix-turn-helix protein): score 0.30; CTD; 1 papers
- EFHC1 (EF-hand domain containing 1): score 0.30; CTD; 0 papers
